PLASMA MEMBRANE
Homo sapiens, Enrichr library COMPARTMENTS Curated 2025

Set type: proteins located in a subcellular compartment
Resource: https://compartments.jensenlab.org/Search

Genes (999):
AAMP, ABCA1, ABCA3, ABCC11, ABCD4, ABCG4, ABHD17A, ABHD2, ACP3, ACSBG1, ACSL4, ACSL5, ACSL6, ADAP2, ADCY1, ADCY2, ADCY9, ADGRG6, ADGRL3, ADI1, ADIPOR1, ADIPOR2, ADORA2A, ADRA1B, ADRB1,
ADRB2, ADTRP, AGTR1, AIFM2, AJAP1, AJUBA, AKAP7, AKR1C1, AKT1, AKTIP, ALCAM, ALG10B, ALK, ALOX12, ALPL, AMBP, AMHR2, ANGPT1, ANKH, ANKRD13B, ANKRD13D, ANKRD27, ANKRD45, ANO4, ANO5,
ANO7, ANO8, ANO9, ANXA3, AOC1, AOC2, AOC3, AP1S2, AP1S3, APCDD1, APLNR, APP, APPL1, AQP11, AQP2, AQP5, ARC, ARF6, ARFIP2, ARHGAP25, ARHGEF2, ARHGEF39, ARL4A, ARL4D, ARRDC1,
ARRDC2, ARRDC3, ASPH, ATP10A, ATP11A, ATP11C, ATP5F1A, ATP5F1B, ATP5PO, ATP6V0A1, ATP6V1G1, ATP6V1G3, ATP7A, ATP8A1, ATP8B1, ATP8B4, ATP9A, AVPR1B, BACE1, BACE2, BAG4, BAIAP3, BCAP31, BEST4, BSG,
BTC, C1QTNF1, C2CD5, C5, CA2, CA9, CABP1, CABP2, CACNA1F, CACNA2D4, CACNB4, CALCRL, CALM1, CALM2, CALM3, CALY, CAPN1, CARD14, CARMIL1, CARMIL2, CARMIL3, CASP10, CASP8, CASR, CATIP,
CAVIN3, CAVIN4, CBLIF, CCDC25, CCDC32, CCDC78, CCDC88A, CCNY, CCNYL1, CCR1, CD160, CD164, CD177, CD19, CD28, CD4, CD48, CD5, CD52, CD55, CD6, CD63, CD70, CD72, CD82,
CDC42, CDC42EP2, CDC42SE2, CDHR2, CDHR5, CDK14, CELSR3, CERK, CFAP410, CFLAR, CFTR, CGAS, CHORDC1, CHP2, CHRM2, CHRNA9, CLASP2, CLCN1, CLCN2, CLDN10, CLDN11, CLDN12, CLDN17, CLDN4, CLDN6,
CLDN7, CLDN9, CLEC12A, CLEC14A, CLIP3, CLN3, CLRN1, CLTCL1, CLTRN, CMKLR1, CMKLR2, CMTM6, CNFN, CNGA3, CNGB3, CNRIP1, CNST, COL25A1, CORO1A, CPNE3, CPNE7, CPO, CRACR2A, CRHR1, CSNK1D,
CSTA, CTNS, CTSG, CUL1, CUL3, CYBB, CYP4A11, CYP4F2, CYSRT1, CYTH2, CYTH3, DAPK1, DAPP1, DCBLD2, DCST1, DCUN1D3, DDX18, DDX3X, DES, DGKD, DGKQ, DIRAS1, DIRAS2, DKK1, DLC1,
DNER, DOCK5, DPEP1, DPP4, DRD3, DRD4, DSPP, DST, DSTYK, DUOXA1, DUOXA2, DUSP3, DYNAP, ECSCR, ECT2, EDNRB, EEF1A1, EIF2B1, EIF4A1, ELMO1, EMP1, EMP3, ENDOU, ENPP3, ENPP6,
ENPP7, ENTPD1, ENTPD6, ENTREP1, EPHA1, EPHA2, EPHA5, EPHB3, EPHB4, ERC1, EREG, ESAM, ESR1, ESYT3, EVPL, EXOC1, F2RL1, FAM107A, FAM171A1, FAM174B, FAT1, FBXL15, FCGR3B, FCHSD2, FCMR,
FCRL6, FERMT1, FFAR1, FFAR2, FFAR3, FFAR4, FGF10, FGFR1, FGFR2, FGFR3, FGFR4, FGFRL1, FLT3LG, FLVCR1, FLVCR2, FPR2, FRS2, FSCN1, FSD1, FSHR, FXYD5, FZD4, FZD5, FZD7, GABRB1,
GAREM1, GCGR, GGT1, GGT5, GGT7, GJA3, GJA8, GJB2, GLMN, GLP1R, GLRB, GLUL, GNAI1, GNAO1, GNGT2, GNRHR, GOT2, GPBAR1, GPR141, GPR143, GPR146, GPR15, GPR153, GPR183, GPR20,
GPR26, GPR31, GPR35, GPR37L1, GPR4, GPR55, GPR61, GPR62, GPR78, GPR82, GPSM1, GRAMD2A, GRK5, GRM4, GRM6, GRN, GSDME, GSK3B, GSN, GZMA, GZMB, HAS2, HAS3, HCAR2, HCN1,
HCRTR1, HLA-DMA, HLA-DMB, HLA-DOB, HLA-DRA, HLA-DRB1, HMOX2, HPN, HRAS, HTR1A, HTR1D, HTR2A, HTR2B, HTR2C, HTR4, HTR5A, HTR6, HTR7, HVCN1, HYAL2, IFITM1, IFITM3, IFITM5, IFNAR1, IFNAR2,
IFNL1, IGF1, IGSF23, IHH, IL4I1, ILDR1, INPP5A, INPP5K, IQGAP1, ITCH, ITM2B, ITPR3, IVL, JADE1, JAM2, KAZN, KCNH1, KCNJ1, KCNJ18, KCNK12, KCNK13, KCNK18, KCNK3, KCNK9, KCNMB3,
KCNMB4, KCNN2, KCNQ2, KCNQ3, KCNQ5, KCNS1, KCNT2, KCTD7, KDR, KIAA0319, KIF18A, KIR2DS2, KIRREL1, KITLG, KLHDC8B, KLRF2, L1CAM, LAMP1, LANCL2, LAPTM4B, LCE1D, LCP2, LGR4, LGR5, LILRA2,
LILRA4, LIMS1, LIPH, LMAN2, LMBR1L, LONP1, LOXL2, LPAR1, LPAR6, LPO, LPP, LPXN, LRP12, LRPAP1, LRRC26, LRRC70, LRRC8A, LRRC8B, LRRC8C, LRRC8D, LRRC8E, LSP1, LY96, LYPLA1, LYVE1,
LYZL6, MAEA, MAG, MAGI2, MAL2, MAP2K2, MAP7, MAPKAP1, MARCHF1, MARCHF2, MARK1, MARK3, MARVELD2, MASTL, MBLAC2, MC1R, MCC, MCF2L, MELK, MELTF, MEN1, MEP1A, MFAP3L, MFSD2B, MGRN1,
MGST2, MIGA1, MIGA2, MINAR1, MMP12, MMP14, MMP17, MRC1, MSANTD3-TMEFF1, MTFR1, MTOR, MVB12B, MYADM, MYH10, MYMK, NALCN, NALF1, NDRG1, NDUFAB1, NECAB2, NECTIN1, NEU3, NEURL1, NFASC, NHS,
NINJ1, NKG7, NLRP10, NME1, NOD2, NOTCH2, NOTCH3, NOTCH4, NPC1, NPC1L1, NPHS1, NPRL2, NPSR1, NRG3, NSF, NTRK1, NUMA1, OCRL, OPN1SW, OPN3, OPN4, OPN5, OPRD1, OR10J5, OR10K1,
OR10K2, OR10Q1, OR10R2, OR10T2, OR10W1, OR10Z1, OR11G2, OR11H1, OR11H12, OR11L1, OR12D2, OR13A1, OR13G1, OR14A16, OR14C36, OR14I1, OR14K1, OR1G1, OR1K1, OR2A4, OR2AP1, OR2AT4, OR4E1, OR4M1, OR51E2,
OR5A1, OR5A2, OR5AC2, OR5AK2, OR5AS1, OR5AU1, OR5B12, OR5B17, OR5B2, OR5B3, OR5C1, OR5D13, OR5D16, OR5D18, OR5F1, OR5H1, OR5H14, OR5H15, OR5H2, OR5H6, OR5I1, OR5J2, OR5K2, OR5K3, OR5K4,
OR5L1, OR5L2, OR5M1, OR5M10, OR5M11, OR5M3, OR5M8, OR5M9, OR5P2, OR5T1, OR5T2, OR5T3, OR5W2, OR6C1, OR6C2, OR6C3, OR6C4, OR6C65, OR6C68, OR6C70, OR6C74, OR6C75, OR6C76, OR6J1, OR6K2,
OR6K3, OR6K6, OR6M1, OR6N2, OR6S1, OR6T1, OR6V1, OR6X1, OR8A1, OR8B12, OR8B2, OR8B4, OR8D2, OR8D4, OR8G1, OR8G5, OR8H1, OR8H2, OR8H3, OR8I2, OR8J1, OR8J3, OR8K1, OR8K5, OR8U1,
OR8U3, OR9A2, OR9A4, OR9G4, OR9I1, OR9K2, OR9Q1, OR9Q2, ORAI1, ORAI2, ORAI3, OTOP1, P2RX1, P2RX2, P2RX4, P2RX5, P2RX7, P4HB, PACC1, PARM1, PARVB, PDPK1, PDYN, PDZD11, PFKM,
PGAP6, PHB1, PHB2, PHLDA3, PI4K2B, PI4KA, PICK1, PIGR, PIGY, PIK3C2A, PIK3C2B, PIP4K2A, PIP4K2B, PJA2, PKD1L1, PKD1L3, PKHD1, PLA2R1, PLCB4, PLCE1, PLEKHA1, PLLP, PLP1, PLP2, PLPP5,
PLSCR3, PLSCR4, PLVAP, PLXDC1, PLXNB1, PMPCB, PNPLA2, POPDC2, PPIL2, PPP2R1A, PRCD, PRKAR1A, PRKAR2A, PRKAR2B, PRKCB, PRKCD, PRKCH, PRKG1, PRMT8, PROKR2, PRRG2, PRRG4, PRSS55, PRSS8, PRTN3,
PSD4, PSEN1, PTGER3, PTGFR, PTGIS, PTP4A1, PTP4A2, PTPN13, PTPN22, PTPN4, PTPN7, PTPRCAP, PTPRE, PTPRJ, PTPRT, PTPRZ1, PVRIG, PXDN, PXMP2, RAB11A, RAB11FIP2, RAB11FIP3, RAB11FIP4, RAB21, RAB22A,
RAB35, RACGAP1, RACK1, RALA, RALB, RAP2A, RAP2B, RAP2C, RAPGEF6, RFFL, RFTN1, RHAG, RHBDF2, RHBDL2, RHBG, RHCG, RHEX, RHOB, RHOJ, RHPN2, RICTOR, RIGI, RIN1, RIPK2, RNF103-CHMP3,
RNF34, RNF43, RPS3, RPSA, RTN4, RTN4RL1, S100A12, S100A8, S100P, S1PR1, S1PR2, S1PR3, SCAMP5, SCIMP, SCN2B, SCN3A, SCN3B, SCN4A, SCN4B, SCNN1A, SCNN1B, SCUBE1, SDCBP2, SEMA4D, SEPHS1,
SEPTIN5, SERPINA5, SGK1, SGMS2, SH2B2, SH3YL1, SHB, SIGLEC10, SKAP2, SLA2, SLC10A7, SLC12A3, SLC14A2, SLC16A11, SLC16A9, SLC19A2, SLC1A1, SLC20A1, SLC22A1, SLC22A11, SLC22A13, SLC22A15, SLC22A17, SLC22A6, SLC22A7,
SLC22A9, SLC23A1, SLC25A13, SLC26A3, SLC26A8, SLC26A9, SLC2A11, SLC2A7, SLC2A9, SLC30A10, SLC30A2, SLC31A2, SLC35G1, SLC35G2, SLC36A2, SLC39A1, SLC39A10, SLC39A14, SLC39A8, SLC39A9, SLC40A1, SLC41A2, SLC43A3, SLC44A1, SLC44A2,
SLC44A4, SLC44A5, SLC46A1, SLC46A2, SLC47A2, SLC4A1, SLC4A4, SLC50A1, SLC51A, SLC51B, SLC52A1, SLC52A2, SLC52A3, SLC5A5, SLC5A7, SLC68A1, SLC6A4, SLC6A5, SLC7A11, SLC9A5, SLC9A7, SLC9A8, SLC9B2, SLITRK6, SMIM1,
SMPD1, SNCA, SNCAIP, SNF8, SNX11, SNX27, SNX4, SNX5, SOCS6, SORL1, SPATA13, SPEF1, SPRR1A, SPRR1B, SSH1, STAB1, STAU1, STEAP1, STEAP2, STIM1, STIM2, STK10, STOM, STOML2, STRA6,
STRN3, STX6, STX7, STXBP1, STXBP2, STXBP3, SUCNR1, SUMO1, SUSD3, SYNE1, SYNE2, SYTL2, TAAR5, TAAR6, TAAR8, TARM1, TAX1BP3, TBC1D10A, TBC1D10B, TBC1D10C, TCAF1, TENM4, TESC, TGM3, THSD7A,
TLCD1, TLCD2, TM4SF1, TM4SF5, TM7SF3, TMED7-TICAM2, TMEM100, TMEM11, TMEM117, TMEM119, TMEM120A, TMEM123, TMEM127, TMEM131L, TMEM150A, TMEM150B, TMEM150C, TMEM170B, TMEM198, TMEM233, TMEM63A, TMEM65, TMEM67, TMEM87A, TMEM97,
TMEM98, TMIGD1, TMPRSS11B, TMPRSS5, TMPRSS6, TNFRSF21, TNFRSF25, TNFSF15, TNIK, TRABD2A, TRABD2B, TREH, TRIP10, TRO, TRPC6, TRPM2, TRPM3, TRPM6, TRPM7, TRPM8, TRPV2, TRPV3, TRPV6, TSC22D1, TSHR,
TSPAN1, TSPAN14, TSPAN15, TSPAN33, TSPAN4, TSPAN5, TSPAN9, TTC7B, TTYH1, TTYH2, TTYH3, TULP1, UBQLN1, UMOD, UNC5C, UNC79, UNC80, UNC93A, USP12, USP6, USP6NL, VAMP7, VAMP8, VAPA, VDAC1,
VN1R1, VN1R2, VN1R4, VPS28, VPS37B, VPS4A, VSIR, VTCN1, WASHC2C, WWC1, XG, XK, XKR8, XPR1, YAP1, ZACN, ZAN, ZC4H2, ZDHHC21, ZFYVE19, ZG16B, ZNF804A, ZNRF2, ZNRF3
